2-Hydroxyglutric Aciduria (D and L Form)
Homo sapiens, SMPDB, Enrichment Map gene sets

Identifier: SMP0000136

Genes (22):
CPS1, GSR, GOT2, ALDH4A1, ALDH5A1, GPT, GAD1, GLS2, GFPT1, EARS2, GNPNAT1, GLUL, GCLC, QARS1, PPAT, ABAT, GMPS, GSS, NAGK, GCLM, CAD, GLUD1
